# Food Hypersensitivity

Organism: Homo sapiens
Source: Harmonizome dataset HuGE Navigator Gene-Phenotype Associations
Set type: phenotype
Association: gene-phenotype associations by automated GWAS curation
Measurement: genetic association by text-mining

A hypersensitivity reaction type I disease that is an abnormal response to a food, triggered by the body's immune system. (Human Disease Ontology, DOID_3044)

Genes (40):
NAT2, SPINK5, VDR, GC, IFNL3, GSTP1, IL4R, DAO, IL12RB1, TLR2, IL10, TGFB1, IL4, CYP27B1, TNF, IL9, HLA-DRB1, GSTM1, SLC22A4, ADAM33, FLG, GSTT1, MS4A2, STAT3, IL13,
FCER1G, STAT6, TLR9, HLA-DQB1, BTNL2, NLRP3, ADRB2, TLR4, HLA-DRA, IL13RA1, TSLP, FCER1A, PTGDR2, CYP24A1, CD14
